# colorectal cancer cell

Organism: Homo sapiens
Source: Harmonizome dataset ProteomicsDB Cell Type and Tissue Protein Expression Profiles
Set type: cell type or tissue
Association: protein-cell type or tissue associations by differential expression of protein across tissues and cell types
Measurement: protein expression by mass spectrometry

High expression (707):
NUDCD3, SRSF5, VPS26B, HEBP2, RAD23A, MAP2K4, DERA, TDRKH, TBC1D9B, STIM1, OSBPL9, AGO2, NCK1, TOM1, QTRT1, CNOT7, PDP1, HARS2, FOXK1, LSM14A, THOC5, PLXNB2, PPP1R10, YY1, TFIP11,
ABI1, ARHGAP17, DCAF8, MT-ND4, HEXB, COX7A2L, EIF2B5, CETN2, VPS50, RBM42, DNAJC11, NAA35, SHC1, TMX1, CPSF7, ATG7, CTNND1, DDX41, AKAP8, COPS8, DHX8, UBR5, AP1G1, SCRIB, ELMOD2,
SCYL2, KIF13B, LRWD1, POGLUT3, PFDN1, ACTR10, DCTN3, LARP4B, NT5C, ARHGEF12, RALGAPB, PNN, NCSTN, PRRC1, NDUFB1, MGST1, NDRG3, UBR1, MORC3, SNX17, SSU72, LARP7, MYO9B, GCA, SEC11A,
LUC7L, CASK, NELFA, IRF2BP1, COG5, BRK1, RBM39, WAC, OSBPL11, RAD23B, NAA25, ABHD16A, MARCKSL1, VIPAS39, ETHE1, SURF1, MRPL19, MRPL14, NCLN, CCNK, MFN2, NUDT16L1, ZC3H11A, UBR4, FHOD1,
SCAF8, RAB5B, VPS16, UBQLN4, QRICH1, TRIM32, METTL1, VIRMA, GPN1, MVB12A, PPM1F, GFM2, TARS2, ACTL6A, MRPS28, NDUFS3, MRPS31, REPS1, TPMT, DARS2, ZC3HC1, NDUFA5, NUP160, TBC1D5, HGS,
LEO1, PRKAR2A, ZC3H18, HSF1, EMC1, RP2, MTDH, EIF4E2, TMED4, ISCU, NIF3L1, NDUFAB1, TOLLIP, INTS3, ATP6V1D, AKAP13, PDIA5, FIP1L1, VPS25, SNRNP70, NDUFB4, WRNIP1, LAMTOR3, TSR1, TSC22D4,
VCPIP1, CHLSN, COPS6, NUMB, FADD, PML, CERT1, PFDN6, SNAP29, NDUFA12, AAR2, MRPL20, CLASP2, PARN, FNTA, NDUFS5, CORO7, NFS1, RBM26, ANKRD17, SUPV3L1, INPPL1, PSMD10, ATP6AP2, SRRT,
HEATR5B, LIMS1, IRF2BP2, NLE1, CNOT9, RAP1GDS1, ERBIN, COMMD9, PIGK, LIMA1, UBE2G1, TJP2, DUSP3, SNX9, PBRM1, TOP1, C9orf78, CLNS1A, IWS1, POLR2C, RAVER1, SON, RABGGTA, CAPN1, NRBP1,
TRIM56, VPS51, USO1, TUBGCP3, MRPL44, PPP6R3, RRAS2, GPHN, PPP1R11, CCDC86, ARFGAP3, ALG5, AARS2, EXOSC2, ERGIC1, TBC1D10B, ARHGAP1, RDH11, MED15, ACTR1B, TCF25, SEC31A, SAAL1, NDUFB10, GLRX5,
MRPS16, ABHD12, NDUFA6, ARFGEF2, IBA57, CBFB, UFD1, TSLIG3A, TMEM70, CDK7, POLR1B, SLC25A22, CIAO1, MAGT1, EMC4, MAN2A1, MRPL49, CNOT12, ESYT2, DIS3L2, PTCD3, ANAPC7, STK24, CC2D1A, HDHD2,
KPNA6, CTPS2, SSR3, SRRM1, TRIP10, RFC4, RABL6, MTOR, PSMG2, CARHSP1, PPP4R1, TPD52, WAPL, SH3GLB1, YARS2, MRPS14, PRKRA, SPAG9, UFC1, WDR44, RNF114, GOLGB1, PPP2R2A, TMF1, ESYT1,
UBE4A, TMA16, GRK2, EXOSC6, RETREG3, ATXN2, RHOT1, PLCB3, TM9SF2, ZZEF1, PIK3C2A, RICTOR, ERMP1, ALDH16A1, PELP1, AHCTF1, PTPN12, RPTOR, SRRM2, CAST, COLGALT1, COQ9, DHODH, DNAJA3, LCMT1,
AP3B1, EPN1, SRSF11, ANKS1A, MED1, NDUFA11, NUBP2, RANBP3, MOGS, AP3S1, NELFCD, WASHC4, TRRAP, WDR26, XPNPEP1, ATG16L1, CLIP1, VAC14, RAC1, ENSA, ZMYND8, MRPL15, DBT, CDK12, MSI2,
WDR36, XRCC1, AFDN, SMARCC2, STRBP, SLC27A4, MIX23, GTF3C1, TOR1A, MORC2, AFG2A, GOLGA4, MED24, UQCR10, GYS1, ITPR3, PCBD1, TCEA1, RTF1, MRPL17, ARL2, BUD31, GIPC1, EIF2B3, CUX1,
SNX6, TOR1AIP1, ZRANB2, MRPL39, PPP1CB, THOC2, MYH14, GLG1, COPZ1, CACYBP, BIRC6, ADAM10, RAB3GAP1, GOLGA2, SRPK1, RPRD2, MARCKS, DNAJC2, EPS15, ASPH, MED23, PPM1A, OGFR, CHAMP1, PRP4K,
AIMP2, STK10, DCUN1D1, VTA1, BCLAF1, BCKDHA, DOCK7, PSMC6, PTP4A2, SCAMP3, NOP58, ARFGAP2, ADNP, SPTLC2, POGZ, PEF1, NTPCR, MAIP1, HP1BP3, CELF1, PIK3R4, POLDIP2, PRPS1, NBN, ARPC1A,
MFN1, MAP4, LEMD2, GIT1, PCCA, PRKCD, TOMM40, ADD1, EP400, SNX4, SKIC8, GCLC, GYG1, OCIAD1, PPP1R12A, DHX30, SEL1L, DYNC1LI2, IDE, PNPLA6, PEX14, CHMP1A, TMEM165, PSMA4, SYVN1,
SRPK2, TMED5, SSR1, ACIN1, EIF3K, SNTB2, RAB11B, PPIP5K2, RNF31, ARAP1, RBM14-RBM4, HDHD5, MTMR6, PPAT, SART1, FLII, SMYD5, UBXN4, PPP4R2, HM13, CIAPIN1, RBM4, SKIC2, PIP4K2C, STAMBP,
BRD4, TAOK3, MCMBP, TBC1D15, RBM12B, SLC25A12, EIF4G3, ARRB1, BCAT2, RPA3, TPD52L2, TUBGCP2, STT3B, TRAF2, SYAP1, AQR, APIP, ZNF326, WASHC5, GNPDA1, NOLC1, ACAA1, SMG8, NCOR2, CNOT2,
LRSAM1, UBAP2L, STK39, DIP2B, DBNL, MEPCE, FLAD1, MT-ATP6, PPM1B, STX4, KLC1, MRPS34, PDCL3, TRIP11, ARMC10, SH3BP1, BRD2, SUMO1, GMPR2, ILK, DDX27, AIDA, ARHGEF7, ARL8B, CLASP1,
PTPN23, CDC42BPB, DDAH2, CRKL, TMEM245, MCM2, BAG6, EXOSC10, LPCAT3, OVCA2, RAE1, RRM2B, CUL5, IDI1, GBF1, PUM1, KDM3B, HDGFL2, IPO9, MYO1C, TIAL1, ARL1, ACOX1, DNAJC5, WDR3,
TOP2B, DENR, RMDN1, BPNT1, VKORC1L1, SMARCA4, HTATSF1, STX7, ATP2B1, RAD21, PKN2, NUP214, TP53BP1, CTSD, NUP88, ADPGK, HSPBP1, YTHDC2, PRRC2A, NDUFB5, KTN1, THEM6, EIF5B, DDX47, MED4,
FKBP2, DNAJB11, SKIC3, RBM25, CUL1, CHD1L, ACAP2, MTMR12, EML4, SELENOF, COX6B1, AP3D1, CHMP2B, SAFB, CHMP4A, SEC61A1, NUBP1, UBXN7, STX12, AKAP9, HPF1, EGLN1, NCKIPSD, EXOSC3, DHX16,
MYO18A, SYMPK, ASPSCR1, THRAP3, BABAM1, SQSTM1, CCDC6, TXNDC9, CMTR1, EIF2B1, LSM3, SERPINB6, LOC102724985, KYAT3, PUS7, PACS1, M6PR, RANBP2, SF3A1, NELFE, PSAP, GTF2F1, AP2S1, STX5, EXOSC4,
WASHC3, DHCR7, UBFD1, TCOF1, TRIP12, CD2BP2, UBQLN1, HDDC2, PQBP1, MAN2B1, LMF2, RBM17, ZC3H4, THOC3, RPE, HDGF, CNOT11, GAR1, PGM2, SYNJ2BP, ZC3H14, FKBP15, ADA, PWP1, GATAD2A,
GALNT2, MRPL38, VAPA, EMD, PCYT1A, NCBP1, IRF2BPL, TIMM9, PTMA, USP39, UROD, QKI, NDUFA8, SNW1, PI4KA, BLVRA, LANCL2, CWC15, GATD3, RAP1A, DIDO1, PPFIA1, ANKRD28, ALDH4A1, NOL6,
MRPL22, RBM12, RABGAP1, PGRMC2, BPTF, IDH3A, ATAD3A, PAPOLA, ARHGAP18, MAT2B, USP8, RPL8, ARFGEF1, GSPT1, PDCD4, PSMC5, UBTF, LSM2, RPP30, PDS5B, PFDN5, TMX2, BCAS2, H1-4, USP10,
PTGES2, DDX39A, BABAM2, BRD3, MTR, MMS19, CTTN, LPP, MPI, PRRC2C, MTCH1, SREK1, ARPP19, FOXRED1, PPP2R5D, MRPS25, BTF3L4, PTPN2, EPS15L1, ATP6V1F, SRSF7, MSH6, MTA1, PCIF1, RPS23,
MTX1, USP48, HSPH1, RHOC, FXR2, DDX3X, DCK

Low expression (270):
FAM114A2, BLMH, HSD17B10, TUBB4B, LCLAT1, PCBP1, EIF2S3, RAB7A, STT3A, UBL7, PDXP, PURB, ZNF622, EIF2B2, DYNLL1, KPNA3, HNRNPH2, SH3BGRL3, ECI1, FECH, CISD1, GOPC, CSTF2, MCFD2, NACA,
RDX, ALYREF, NDUFS6, RPL24, AKR1A1, LYPLA1, RAB6A, CCT6A, GLOD4, BYSL, CUL4B, HADHA, PITHD1, ATP5F1A, EWSR1, RTRAF, CAPZB, GLMN, SETD3, ATP5PO, CLPP, RTTN, SOD1, VPS35, EXOSC7,
NANS, RBBP4, CSTF1, PCBP2, SSR4, DDI2, CSTB, AIMP1, FDPS, RPL10A, CYC1, RPL22, COASY, EEF1G, CIRBP, PGAM1, LGALS1, CNPY2, PGLS, WDR1, PFN1, HSPA5, UGP2, MRPS2, CWF19L1,
GDI2, COX5B, YTHDF2, PHKB, SARS1, TUBB, MTPAP, RTN3, COPS3, ACP1, AK2, RPL6, AHCY, AP2B1, LDHA, RAN, CYB5B, RPL11, PGD, RPL17, UBE2Z, CHMP4B, ARPC4-TTLL3, ATP5PB, SLC25A5,
REEP5, RACK1, PSMC4, HSPD1, PGK1, GABPA, PTGES3, SEPTIN11, CAP1, ENO1, HNRNPC, HSPA8, KATNAL2, SEPTIN2, GDI1, HNRNPA0, CCT5, PSMA6, YWHAE, GLUD1, SEC13, CD81, PLRG1, VPS28, SFPQ,
AKR7A2, SNRPA, CNDP2, PKN1, YWHAB, RUVBL2, ACTR3, MTCH2, PRDX1, RAB14, RPS18, GAPDH, YWHAZ, RPL36, HEBP1, GNAI3, TBCB, ARPC3, TALDO1, PKM, NAPG, ACTR1A, TMEM109, RTCB, UBE2L3,
PRPF4, RIMOC1, SDHA, UQCRC2, ANKFY1, CCT4, UFSP2, RARS1, SLC25A24, BUB3, SMN1, SLC1A5, PTPA, CLPB, ATP5F1C, ATP5F1B, VDAC2, CCT7, RAB1B, PEBP1, DPP3, EIF3H, FEN1, PRDX6, HNRNPH1,
DDX17, VPS4B, EEF1B2, GMFB, ATP5F1D, ACADVL, MDH2, G6PD, UQCRC1, NDUFS2, EPHX1, CSNK2A1, TMED10, TUBA4A, PARK7, RPL28, RPS14, YWHAG, EIF3D, CS, SND1, ASH2L, ARF6, VCP, RPS12,
STIP1, AP1B1, PRMT1, PCNA, PSMB3, YARS1, UBE2K, PDCD5, POLR2H, PRDX2, TMED9, HSP90AB1, RPS19, SYNCRIP, CDV3, ANXA5, GPKOW, ERP29, PREP, RPS29, YWHAQ, GTF2E1, PRKCSH, PSMC1, PPWD1,
SLC25A11, PPIE, TSN, ACAA2, RPL27, DDX6, EFTUD2, ANXA2, PABPC1, IVD, HSPA1A, ITGB1, ADSS2, DNAJC8, ATP6V1H, RPL27A, TPI1, DNPH1, RAB21, UQCRQ, SAR1B, UFL1, UBA6, RPL7, RPLP2,
UBE3A, AFG3L2, BANF1, INTS7, ACAT1, ESD, HSPA9, RTN4, RPL7A, IDH3B, COA4, HNRNPD, IMPA1, PFN2, PSMD7, COA6, NDUFS1, LAP3, PHB1, VAPB
